positive regulation of chromosome separation (GO:1905820)
Homo sapiens, miEAA, GO Annotations indirect mature

microRNAs (265):
hsa-let-7b-5p, hsa-miR-1-3p, hsa-miR-106a-3p, hsa-miR-106b-5p, hsa-miR-10a-5p, hsa-miR-1207-5p, hsa-miR-1208, hsa-miR-122-5p, hsa-miR-1224-5p, hsa-miR-124-3p, hsa-miR-1250-3p, hsa-miR-1252-5p, hsa-miR-125a-3p, hsa-miR-125a-5p, hsa-miR-125b-5p, hsa-miR-1260b, hsa-miR-1267, hsa-miR-128-3p, hsa-miR-1288-5p, hsa-miR-129-5p, hsa-miR-1295b-3p, hsa-miR-1303, hsa-miR-1304-5p, hsa-miR-130a-3p, hsa-miR-130b-3p,
hsa-miR-130b-5p, hsa-miR-132-3p, hsa-miR-153-5p, hsa-miR-155-5p, hsa-miR-15a-3p, hsa-miR-16-5p, hsa-miR-17-5p, hsa-miR-181a-5p, hsa-miR-181b-5p, hsa-miR-181c-5p, hsa-miR-181d-5p, hsa-miR-1827, hsa-miR-186-5p, hsa-miR-18a-3p, hsa-miR-1910-3p, hsa-miR-1911-3p, hsa-miR-192-5p, hsa-miR-193b-3p, hsa-miR-1972, hsa-miR-203b-3p, hsa-miR-204-3p, hsa-miR-205-5p, hsa-miR-20a-5p, hsa-miR-20b-5p, hsa-miR-21-5p,
hsa-miR-211-3p, hsa-miR-215-5p, hsa-miR-216a-3p, hsa-miR-217-5p, hsa-miR-221-3p, hsa-miR-222-3p, hsa-miR-2467-3p, hsa-miR-25-3p, hsa-miR-2681-3p, hsa-miR-26a-1-3p, hsa-miR-26a-2-3p, hsa-miR-26b-5p, hsa-miR-296-3p, hsa-miR-301a-3p, hsa-miR-301b-3p, hsa-miR-30a-5p, hsa-miR-30b-5p, hsa-miR-30c-5p, hsa-miR-30d-5p, hsa-miR-30e-5p, hsa-miR-3117-5p, hsa-miR-3121-3p, hsa-miR-3126-5p, hsa-miR-3127-3p, hsa-miR-3135b,
hsa-miR-3150b-3p, hsa-miR-3156-5p, hsa-miR-3157-5p, hsa-miR-3164, hsa-miR-3183, hsa-miR-3192-5p, hsa-miR-32-5p, hsa-miR-320a-3p, hsa-miR-320e, hsa-miR-331-3p, hsa-miR-335-5p, hsa-miR-33a-3p, hsa-miR-34a-5p, hsa-miR-361-3p, hsa-miR-3612, hsa-miR-3620-3p, hsa-miR-363-3p, hsa-miR-3650, hsa-miR-3666, hsa-miR-367-3p, hsa-miR-367-5p, hsa-miR-3681-3p, hsa-miR-3682-3p, hsa-miR-3685, hsa-miR-371b-3p,
hsa-miR-374a-3p, hsa-miR-375-3p, hsa-miR-377-5p, hsa-miR-378a-5p, hsa-miR-383-5p, hsa-miR-3911, hsa-miR-3915, hsa-miR-3934-5p, hsa-miR-421, hsa-miR-425-3p, hsa-miR-4257, hsa-miR-4266, hsa-miR-4273, hsa-miR-4295, hsa-miR-431-5p, hsa-miR-4314, hsa-miR-4316, hsa-miR-4319, hsa-miR-4323, hsa-miR-4325, hsa-miR-4326, hsa-miR-4421, hsa-miR-4434, hsa-miR-4438, hsa-miR-4466,
hsa-miR-449b-3p, hsa-miR-4502, hsa-miR-450b-3p, hsa-miR-4510, hsa-miR-4516, hsa-miR-451b, hsa-miR-4536-5p, hsa-miR-454-3p, hsa-miR-455-3p, hsa-miR-4635, hsa-miR-4646-5p, hsa-miR-4677-5p, hsa-miR-4680-5p, hsa-miR-4689, hsa-miR-4690-3p, hsa-miR-4695-5p, hsa-miR-4696, hsa-miR-4713-3p, hsa-miR-4717-5p, hsa-miR-4723-3p, hsa-miR-4729, hsa-miR-4732-3p, hsa-miR-4742-3p, hsa-miR-4753-3p, hsa-miR-4757-5p,
hsa-miR-4762-5p, hsa-miR-4763-3p, hsa-miR-4767, hsa-miR-4772-5p, hsa-miR-4780, hsa-miR-4784, hsa-miR-4797-5p, hsa-miR-483-3p, hsa-miR-484, hsa-miR-496, hsa-miR-500a-3p, hsa-miR-501-3p, hsa-miR-502-3p, hsa-miR-504-3p, hsa-miR-506-5p, hsa-miR-519d-3p, hsa-miR-526b-5p, hsa-miR-5584-5p, hsa-miR-5685, hsa-miR-5690, hsa-miR-5696, hsa-miR-5699-3p, hsa-miR-5701, hsa-miR-5703, hsa-miR-5704,
hsa-miR-574-5p, hsa-miR-575, hsa-miR-578, hsa-miR-579-3p, hsa-miR-6076, hsa-miR-6086, hsa-miR-6127, hsa-miR-6129, hsa-miR-6130, hsa-miR-6133, hsa-miR-615-3p, hsa-miR-619-5p, hsa-miR-627-3p, hsa-miR-628-5p, hsa-miR-638, hsa-miR-640, hsa-miR-6499-3p, hsa-miR-650, hsa-miR-6506-5p, hsa-miR-6511a-5p, hsa-miR-6516-5p, hsa-miR-664b-3p, hsa-miR-665, hsa-miR-6715a-3p, hsa-miR-6721-5p,
hsa-miR-6729-3p, hsa-miR-6730-3p, hsa-miR-6731-3p, hsa-miR-6739-3p, hsa-miR-6741-3p, hsa-miR-6744-3p, hsa-miR-6746-5p, hsa-miR-675-5p, hsa-miR-6753-5p, hsa-miR-6756-3p, hsa-miR-6760-3p, hsa-miR-6769b-3p, hsa-miR-6771-5p, hsa-miR-6780a-3p, hsa-miR-6790-3p, hsa-miR-6797-3p, hsa-miR-6804-3p, hsa-miR-6807-3p, hsa-miR-6807-5p, hsa-miR-6808-5p, hsa-miR-6816-3p, hsa-miR-6817-3p, hsa-miR-6820-3p, hsa-miR-6821-3p, hsa-miR-6823-5p,
hsa-miR-6834-5p, hsa-miR-6840-3p, hsa-miR-6845-3p, hsa-miR-6858-5p, hsa-miR-6865-3p, hsa-miR-6867-5p, hsa-miR-6868-3p, hsa-miR-6873-3p, hsa-miR-6875-5p, hsa-miR-6878-3p, hsa-miR-6881-3p, hsa-miR-6888-5p, hsa-miR-6893-5p, hsa-miR-7110-3p, hsa-miR-7111-3p, hsa-miR-7112-3p, hsa-miR-7112-5p, hsa-miR-7113-5p, hsa-miR-7151-3p, hsa-miR-7156-5p, hsa-miR-7158-3p, hsa-miR-7161-3p, hsa-miR-759, hsa-miR-764, hsa-miR-767-5p,
hsa-miR-769-3p, hsa-miR-7703, hsa-miR-7847-3p, hsa-miR-7855-5p, hsa-miR-7977, hsa-miR-8055, hsa-miR-8070, hsa-miR-892c-5p, hsa-miR-92a-3p, hsa-miR-92b-3p, hsa-miR-93-3p, hsa-miR-93-5p, hsa-miR-940, hsa-miR-96-3p, hsa-miR-99a-5p
